Organism: Mus musculus
Source: miEAA, miRPathDB GO Biological process mature

microRNAs (2):
mmu-miR-142a-5p, mmu-miR-186-5p

microRNA set: excitatory postsynaptic potential
